Organism: Mus musculus
Source: miEAA, GO Annotations indirect mature

microRNAs (3):
mmu-miR-181a-5p, mmu-miR-297a-5p, mmu-miR-30e-5p

microRNA set: A2A adenosine receptor binding (GO:0031687)
